microtubule severing
Schizosaccharomyces pombe, Gene Ontology annotations

The process in which a microtubule is broken down into smaller segments. Severing enzymes remove dimers from the middle of the filament to create new ends, unlike depolymerizing kinesins that use ATP to uncap microtubules at their ends.

Identifier: GO:0051013
Parent terms: is a microtubule cytoskeleton organization
Aspect: biological process
Evidence codes: IBA biological aspect of ancestor

Genes annotated directly (2):
- knk1 (AAA family ATPase): involved in, IBA
- spg4 (AAA domain-containing protein): involved in, IBA
